mmu-miR-15b-5p (part 2 of 2)
Mus musculus, DIANA-TarBase v9

Targets supported by HITS-CLIP, continued:
Mtmr4, Mtmr6, Mtmr9, Mtor, Mtpap, Mtpn, Mtrex, Mtrr, Mtss1, Mtx1, Mtx2, Mtx3, Muc2, Mvb12b, Mvp, Mxd1, Mxd3, Mxd4, Myadm, Myb, Mybbp1a, Mybl1, Myc, Mycbp, Mycbp2,
Myh9, Myl12a, Myl12b, Myl6, Myo10, Myo18a, Myo1c, Myo1e, Myo1f, Myo1g, Myo5a, Myo6, Myo7a, Myo9a, Myo9b, Mysm1, Mzt1, N4bp1, N4bp2, N4bp2l2, Naa12, Naa15, Naa16, Naa20, Naa25,
Naa30, Naa35, Naa38, Naa40, Naa50, Naa60, Naa80, Nab1, Nab2, Nabp1, Naca, Nacc1, Nadk2, Nae1, Nagpa, Nampt, Nanos1, Nap1l4, Napa, Napb, Napsa, Narf, Nars2, Nasp, Natd1,
Nav1, Nav2, Naxd, Nbas, Nbeal1, Nbeal2, Nbn, Nbr1, Ncan, Ncapd2, Ncapd3, Ncapg, Ncapg2, Ncaph, Ncaph2, Ncbp1, Ncbp3, Ncdn, Nceh1, Ncf1, Ncf4, Nck1, Nck2, Nckap1, Nckap1l,
Nckap5l, Ncln, Ncoa1, Ncoa2, Ncoa3, Ncoa5, Ncoa6, Ncor1, Ncor2, Ncs1, Ncstn, Ndc1, Ndel1, Ndfip1, Ndfip2, Ndnf, Ndor1, Ndrg1, Ndrg4, Ndst1, Ndst2, Ndufa3, Ndufaf7, Ndufb2, Ndufb3,
Ndufc2, Ndufs1, Ndufs8, Ndufv2, Nebl, Necab3, Necap1, Nedd9, Nek2, Nek4, Nek6, Nek7, Nek9, Nelfa, Nelfb, Nelfcd, Nelfe, Nell2, Nemf, Nemp1, Nemp2, Neto2, Neurl3, Neurl4, Neurod1,
Nf1, Nf2, Nfasc, Nfat5, Nfatc2, Nfatc2ip, Nfatc3, Nfe2l2, Nfia, Nfib, Nfic, Nfil3, Nfkb1, Nfkb2, Nfkbie, Nfrkb, Nfs1, Nfu1, Nfx1, Nfxl1, Nfya, Nfyb, Nfyc, Ngdn, Nherf1,
Nhlrc2, Nhlrc3, Niban2, Nicol1, Nif3l1, Nifk, Nipa2, Nipal3, Nipbl, Nisch, Nkap, Nkg7, Nkiras1, Nkiras2, Nkrf, Nktr, Nlk, Nlrc5, Nlrp3, Nlrx1, Nmd3, Nme6, Nme7, Nmt2, Noazfp,
Noc2l, Noc3l, Noct, Nod1, Nol11, Nol4l, Nol6, Nol8, Nol9, Nom1, Nop14, Nop2, Nop53, Nop56, Nop58, Nop9, Notch1, Notch2, Nova1, Npat, Npc1, Npc2, Npepps, Npm1, Nptn,
Nr1d2, Nr1h2, Nr2c1, Nr2c2, Nr2f1, Nr3c1, Nr4a1, Nr4a2, Nras, Nrbp1, Nrdc, Nrde2, Nrip1, Nrm, Nrn1, Nrp2, Nrros, Nrxn3, Nsd2, Nsd3, Nsf, Nsg2, Nsmaf, Nsmce1, Nsmf,
Nsun2, Nsun3, Nsun4, Nsun6, Nt5dc1, Ntaq1, Ntm, Ntrk3, Nuak2, Nub1, Nubp1, Nucb1, Nucks1, Nucleolin, Nudcd1, Nudcd2, Nudcd3, Nudt16l1, Nudt22, Nudt3, Nudt4, Nudt5, Nudt7, Nuf2, Nufip1,
Nufip2, Numa1, Numb, Nup107, Nup133, Nup153, Nup155, Nup160, Nup205, Nup210, Nup214, Nup37, Nup50, Nup58, Nup62, Nup88, Nup93, Nup98, Nusap1, Nvl, Nxf1, Nxpe3, Nxt1, Nxt2, Nyap1,
Nyap2, Oas2, Oasl2, Oat, Obi1, Ociad1, Ocrl, Odc1, Oga, Ogdh, Ogfod1, Ogfod2, Ogfod3, Ogfrl1, Ogt, Oip5, Olfm1, Olfml3, Oma1, Omg, Opa1, Opcml, Ophn1, Orai1, Orc3,
Orc4, Orc5, Orc6, Ormdl2, Os9, Osbp, Osbpl1a, Osbpl5, Osbpl7, Osbpl8, Osbpl9, Osgep, Osgin2, Osm, Ostf1, Otub1, Otub2, Otud1, Otud4, Otud6b, Otud7b, Otulinl, Oxa1l, Oxct1, Oxr1,
Oxsr1, P2rx7, P2ry10, P2ry10b, P2ry12, P2ry6, P4ha1, P4ha2, P4hb, Pa2g4, Pabpc1, Pacs2, Pacsin3, Paf1, Pafah1b1, Pafah1b2, Pag1, Paics, Paip1, Paip2, Paip2b, Pak2, Palb2, Pals1, Pam16,
Pan3, Pank1, Pank3, Pank4, Panx1, Papola, Papolg, Papss1, Paqr4, Paqr7, Pard6b, Parg, Parp1, Parp14, Parp16, Parp2, Parp4, Parp9, Parpbp, Parvb, Pask, Patj, Patl1, Patz1, Paxip1,
Pbk, Pbrm1, Pbx1, Pbxip1, Pcbp1, Pcbp2, Pcdh10, Pcdh17, Pcdh7, Pcdh9, Pcdhac2, Pcdhb3, Pcdhga12, Pced1b, Pcf11, Pcgf3, Pcgf5, Pcid2, Pclaf, Pclo, Pcm1, Pcmt1, Pcmtd2, Pcnx1, Pcnx3,
Pcsk1n, Pcsk7, Pcyox1, Pcyt1a, Pcyt2, Pdcd1, Pdcd10, Pdcd2l, Pdcd4, Pdcd6, Pdcd6ip, Pdcd7, Pdcl, Pdcl3, Pde12, Pde1b, Pde2a, Pde3b, Pde4b, Pde4d, Pde4dip, Pde7a, Pdgfa, Pdha1, Pdhb,
Pdhx, Pdia3, Pdia4, Pdia6, Pdik1l, Pdk1, Pdlim1, Pdlim2, Pdlim5, Pdp1, Pdp2, Pdpk1, Pds5a, Pds5b, Pdxdc1, Pdxk, Pdzd8, Pea15a, Peak1, Pecam1, Peds1, Peg10, Peg3, Peli1, Pelp1,
Pepd, Per1, Per2, Perp, Pex13, Pex2, Pex3, Pex5, Pex5l, Pfas, Pfkfb2, Pfkfb3, Pfkfb4, Pfkl, Pfkm, Pfkp, Pfn1, Pfn2, Pgam1, Pgap1, Pgap2, Pgap3, Pgd, Pgghg, Pggt1b,
Pgk1, Pgls, Pglyrp2, Pgm1, Pgm2l1, Pgm3, Pgp, Pgrmc2, Pgs1, Phactr1, Phactr4, Phax, Phb2, Phc2, Phc3, Phf11c, Phf12, Phf13, Phf19, Phf20, Phf23, Phf3, Phf6, Phf8, Phip,
Phka1, Phka2, Phkb, Phkg2, Phlda3, Phlpp1, Phlpp2, Phospho2, Phrf1, Phtf1, Phtf2, Pi4k2b, Pi4ka, Pi4kb, Pianp, Pias1, Pias2, Pias3, Pias4, Pibf1, Picalm, Pid1, Piezo1, Piga, Pigb,
Pigc, Pigm, Pigq, Pigs, Pigt, Pigz, Pik3ap1, Pik3c2a, Pik3ca, Pik3cb, Pik3cd, Pik3cg, Pik3ip1, Pik3r1, Pik3r4, Pik3r5, Pikfyve, Pim1, Pim2, Pim3, Pimreg, Pip4k2b, Pip4p1, Pip4p2, Pip5k1a,
Pip5k1b, Pip5k1c, Pitpna, Pitpnb, Pitpnm1, Pitpnm2, Pitrm1, Piwil2, Pja2, Pkd1, Pkm, Pkmyt1, Pkn1, Pkn2, Pkn3, Pknox1, Pknox2, Pkp4, Pla2g12a, Pla2g15, Pla2g6, Plaa, Plag1, Plagl1, Plagl2,
Plau, Plcb1, Plcb2, Plcb3, Plcb4, Plcd1, Plcg1, Plcg2, Plcl2, Plcxd1, Plcxd2, Pld3, Pld4, Plec, Plek, Plekha1, Plekha5, Plekha7, Plekha8, Plekhb2, Plekhf2, Plekhh1, Plekhm1, Plekhm3, Plin2,
Plk1, Plk2, Plk3, Plk4, Plod2, Plp1, Plpbp, Plpp2, Plpp3, Plppr4, Plrg1, Pls1, Plscr1, Pltp, Plxna1, Plxna2, Plxnb2, Plxnc1, Pmepa1, Pmf1, Pml, Pmp22, Pmpca, Pmpcb, Pms2,
Pmvk, Pnisr, Pnn, Pnp2, Pnpla2, Pnpla6, Pnpla8, Pnpt1, Pnrc1, Pnrc2, Poc1a, Podnl1, Pofut1, Poglut1, Pogz, Pola1, Pold1, Pold2, Pold3, Poldip2, Poldip3, Pole, Polg, Polh, Polk,
Poll, Polm, Polq, Polr1a, Polr1c, Polr1d, Polr2a, Polr2b, Polr2g, Polr2h, Polr2j, Polr2m, Polr3a, Polr3b, Polr3e, Polr3f, Polr3k, Polrmt, Pom121, Pomk, Pomp, Pomt1, Pon2, Pop5, Pot1a,
Pot1b, Pou2f1, Pou2f2, Ppard, Ppargc1b, Ppat, Ppfibp1, Ppib, Ppif, Ppig, Ppil1, Ppil3, Ppil4, Ppip5k1, Ppip5k2, Ppm1a, Ppm1b, Ppm1d, Ppm1e, Ppm1g, Ppm1h, Ppm1k, Ppme1, Ppp1ca, Ppp1cb,
Ppp1r11, Ppp1r12a, Ppp1r13b, Ppp1r15b, Ppp1r16b, Ppp1r21, Ppp1r7, Ppp1r9b, Ppp2ca, Ppp2cb, Ppp2r1a, Ppp2r1b, Ppp2r2a, Ppp2r2d, Ppp2r5c, Ppp2r5e, Ppp3ca, Ppp3cb, Ppp3cc, Ppp3r1, Ppp4r1, Ppp4r2, Ppp4r3a, Ppp4r3b, Ppp6c,
Ppp6r1, Ppp6r3, Pprc1, Pptc7, Ppwd1, Prc1, Prcc, Prcp, Prdm1, Prdm11, Prdm2, Prdm4, Prdm5, Prdx1, Prdx3, Prdx4, Prdx6, Preb, Prelid2, Prep, Prepl, Prex1, Prf1, Prickle2, Prickle3,
Prim2, Prkaa1, Prkab2, Prkaca, Prkacb, Prkag1, Prkag2, Prkar1a, Prkar2a, Prkca, Prkcb, Prkcd, Prkch, Prkci, Prkcq, Prkcsh, Prkd2, Prkd3, Prkdc, Prkx, Prmt2ip, Prmt6, Prmt7, Prmt9, Pros1,
Proser1, Proser2, Proser3, Prpf19, Prpf3, Prpf31, Prpf38b, Prpf39, Prpf4, Prpf40a, Prpf4b, Prpf8, Prps1, Prps1l3, Prps2, Prpsap1, Prr11, Prr12, Prr13, Prr14l, Prrc2a, Prrc2b, Prrc2c, Prrg4, Prss36,
Psap, Psat1, Psd3, Psd4, Psen2, Psip1, Pskh1, Psma1, Psma6, Psma7, Psmb1, Psmb4, Psmb5, Psmb6, Psmb7, Psmb8, Psmb9, Psmc1, Psmc2, Psmc3, Psmc4, Psmc5, Psmc6, Psmd1, Psmd10,
Psmd11, Psmd13, Psmd14, Psmd3, Psmd5, Psmd6, Psme3, Psme4, Psmg1, Psmg2, Pspc1, Psph, Psrc1, Pstk, Ptafr, Ptar1, Ptbp1, Ptbp3, Ptcd2, Ptcd3, Ptch1, Ptchd1, Pten, Ptger2, Ptger4,
Ptgfrn, Ptgr2, Ptgr3, Ptk2, Ptk2b, Ptma, Ptp4a2, Ptpa, Ptpn1, Ptpn11, Ptpn12, Ptpn2, Ptpn21, Ptpn22, Ptpn23, Ptpn3, Ptpn4, Ptpn5, Ptpn6, Ptpra, Ptprc, Ptprcap, Ptprd, Ptpre, Ptprj,
Ptprr, Ptprs, Ptprz1, Ptrh2, Pttg1ip, Puf60, Pum1, Pum2, Pura, Purb, Purg, Pus1, Pus10, Pvr, Pwwp2a, Pwwp2b, Pxk, Pxmp2, Pxmp4, Pycard, Pygb, Pygl, Pygo2, Pym1, Pyroxd1,
Qki, Qng1, Qpctl, Qrich1, Qrsl1, Qser1, Qsox1, R3hcc1l, R3hdm1, R3hdm2, Rab10, Rab11a, Rab11fip1, Rab11fip2, Rab11fip5, Rab12, Rab14, Rab18, Rab1a, Rab1b, Rab21, Rab22a, Rab23, Rab24, Rab26,
Rab27a, Rab28, Rab29, Rab2a, Rab30, Rab33b, Rab35, Rab39a, Rab3a, Rab3d, Rab3gap1, Rab3gap2, Rab40b, Rab43, Rab4b, Rab5a, Rab5if, Rab6a, Rab7, Rab8a, Rab8b, Rab9b, Rabac1, Rabep1, Rabgap1,
Rabgap1l, Rabggtb, Rabl3, Rabl6, Rac1, Rac2, Racgap1, Rack1, Rad17, Rad18, Rad23b, Rad50, Rad51, Rad51ap1, Rad51c, Rad54l2, Rad9a, Rad9b, Rae1, Raf1, Rai1, Rala, Ralbp1, Ralgapa2, Ralgapb,
Ralgds, Ralgps2, Ramp3, Ranbp1, Ranbp2, Ranbp3, Ranbp6, Ranbp9, Rangap1, Rap1b, Rap1gap2, Rap1gds1, Rap2a, Rap2b, Rap2c, Rapgef1, Rapgef2, Rapgef4, Rapgef6, Raph1, Rarg, Rars1, Rars2, Rasa1, Rasa2,
Rasa3, Rasa4, Rasal3, Rasgef1a, Rasgef1b, Rasgrp1, Rasgrp3, Rasl11b, Rassf2, Rassf3, Rassf4, Rassf5, Raver1, Rb1, Rb1cc1, Rbbp5, Rbbp6, Rbbp7, Rbbp8, Rbl1, Rbl2, Rbm12, Rbm12b2, Rbm14, Rbm15,
Rbm15b, Rbm22, Rbm25, Rbm26, Rbm33, Rbm34, Rbm38, Rbm39, Rbm4, Rbm41, Rbm47, Rbm5, Rbm6, Rbm7, Rbms1, Rbms2, Rbms3, Rbmx, Rbpj, Rbx1, Rc3h1, Rc3h2, Rcan2, Rcbtb1, Rcbtb2,
Rcc1, Rcc2, Rce1, Rchy1, Rcl1, Rcn1, Rcor1, Rcor3, Rcsd1, Rdh10, Rdh11, Rdh13, Rdh14, Rdm1, Rdx, Recql, Reep1, Reep3, Reep4, Reep5, Rel, Rela, Reln, Renbp, Reps2,
Rere, Resf1, Rest, Retreg1, Retreg2, Retreg3, Rev1, Rev3l, Rex1bd, Rexo2, Rfc1, Rffl, Rftn1, Rfwd3, Rfx1, Rfx2, Rfx3, Rfx5, Rfx7, Rfxank, Rgma, Rgp1, Rgs12, Rgs16, Rgs19,
Rgs2, Rgs3, Rgs5, Rgs7bp, Rhbdd1, Rhbdf2, Rhno1, Rhob, Rhobtb2, Rhog, Rhoq, Rhot1, Rhot2, Ric1, Rictor, Rida, Rif1, Rilpl2, Rimklb, Rimoc1, Rin2, Riok3, Riox1, Ripk2, Ripk3,
Ripor1, Ripor2, Rit1, Rlf, Rlig1, Rlim, Rmdn1, Rmnd5a, Rmnd5b, Rnase6, Rnaseh2b, Rnasel, Rnf10, Rnf103, Rnf111, Rnf113a1, Rnf114, Rnf122, Rnf123, Rnf125, Rnf13, Rnf138, Rnf139, Rnf14, Rnf141,
Rnf145, Rnf146, Rnf150, Rnf152, Rnf157, Rnf166, Rnf167, Rnf169, Rnf180, Rnf181, Rnf19a, Rnf19b, Rnf2, Rnf20, Rnf213, Rnf214, Rnf217, Rnf24, Rnf31, Rnf34, Rnf38, Rnf4, Rnf40, Rnf41, Rnf44,
Rnf6, Rnh1, Rnmt, Rnpc3, Rnpep, Rnpepl1, Ro60, Rock1, Rock2, Rora, Rpa1, Rpain, Rpap1, Rpap2, Rpe, Rpf2, Rpgr, Rpia, Rpl10a, Rpl15, Rpl22, Rpl23a, Rpl32, Rpl35a, Rpl5,
Rpl6, Rpl7, Rplp0, Rplp1, Rpn1, Rpn2, Rpp14, Rprd1a, Rprd1b, Rps13, Rps14, Rps19bp1, Rps27l, Rps3, Rps5, Rps6ka3, Rps6ka4, Rps6ka5, Rps6kb1, Rps6kc1, Rptor, Rrad, Rraga, Rragc, Rragd,
Rrbp1, Rreb1, Rrm1, Rrm2, Rrm2b, Rrn3, Rrp15, Rrp1b, Rrp8, Rsad2, Rsbn1, Rsbn1l, Rsf1, Rsl1d1, Rspry1, Rsrc2, Rsrp1, Rsu1, Rtcb, Rtf1, Rtf2, Rtl5, Rtn3, Rtn4, Rtn4r,
Rtraf, Rttn, Rubcnl, Rundc1, Runx1, Runx2, Rusc2, Rwdd2a, Rwdd2b, Rxylt1, S100a10, S100pbp, S1pr2, S1pr4, Sack1d, Sacs, Sae1, Safb, Safb2, Sall2, Samd4b, Samd8, Samhd1, Samtor, Sap130,
Sar1a, Sar1b, Saraf, Sart1, Sash1, Sash3, Satb1, Sbds, Sbf1, Sbno1, Sbno2, Sc5d, Scaf1, Scaf11, Scaf4, Scaf8, Scai, Scamp1, Scamp2, Scamp3, Scarb2, Sccpdh, Scd2, Scfd1, Scmh1,
Scml2, Scml4, Scn1a, Scn2a, Scnm1, Sco1, Scoc, Scpep1, Scrib, Scrn3, Scyl2, Sdad1, Sdc3, Sdc4, Sdcbp, Sdcbp2, Sdccag8, Sdf2, Sdf2l1, Sdf4, Sdha, Sdhaf3, Sdhaf4, Sdhb, Sdhc,
Sdr39u1, Sec11a, Sec11c, Sec16a, Sec22a, Sec22b, Sec23a, Sec23b, Sec24a, Sec24b, Sec24c, Sec24d, Sec31a, Sec61a1, Sec63, Secisbp2, Secisbp2l, Seh1l, Sel1l, Selenof, Selenoh, Selenoi, Selenoo, Selenot, Sell,
Selp, Selplg, Sema4a, Sema4b, Sema4c, Sema4d, Sema4f, Sema4g, Sema5a, Sema5b, Sema6d, Senp2, Senp3, Senp5, Senp6, Senp7, Senp8, Sephs1, Sephs2, Sepsecs, Septin10, Septin11, Septin2, Septin3, Septin6,
Septin7, Septin9, Serbp1, Serinc1, Serinc3, Serinc5, Serp1, Serpina3g, Serpinb6a, Serpinb9, Serpinf1, Sertad2, Sertad3, Sesn1, Sesn2, Sesn3, Sestd1, Setbp1, Setd1a, Setd1b, Setd2, Setd5, Setd6, Setd7, Setdb1,
Setdb2, Setx, Sez6, Sez6l2, Sf1, Sf3a2, Sf3a3, Sf3b1, Sf3b2, Sf3b3, Sf3b6, Sfmbt1, Sfmbt2, Sfpq, Sfr1, Sfswap, Sft2d1, Sft2d1rt, Sft2d3, Sfxn1, Sfxn3, Sgk1, Sgms1, Sgms2, Sgpl1,
Sgpp1, Sh2b1, Sh2b3, Sh2d2a, Sh3bgrl3, Sh3bp2, Sh3bp5, Sh3d19, Sh3gl1, Sh3gl3, Sh3glb1, Sh3kbp1, Sh3rf1, Sh3tc1, Shank2, Shc4, Shcbp1, Shisa5, Shoc2, Shprh, Shroom2, Shtn1, Siae, Siah1a, Siah1b,
Siah2, Siah3, Sidt1, Sidt2, Sigirr, Siglec1, Sik1, Sik2, Sik3, Sike1, Sil1, Simc1, Sin3a, Sipa1, Sipa1l1, Sipa1l2, Sipa1l3, Sir2l1, Sirpa, Sirt1, Ska2, Skap1, Skap2, Ski, Skic3,
Skida1, Skil, Skp1, Sla, Slain1, Slain2, Slamf1, Slamf7, Slamf9, Slbp, Slc10a7, Slc11a2, Slc12a2, Slc12a4, Slc12a6, Slc13a3, Slc15a3, Slc15a4, Slc16a1, Slc16a10, Slc16a3, Slc16a6, Slc17a5, Slc17a6, Slc19a2,
Slc1a2, Slc1a4, Slc1a5, Slc20a1, Slc20a2, Slc22a15, Slc23a2, Slc24a3, Slc25a1, Slc25a11, Slc25a12, Slc25a13, Slc25a14, Slc25a15, Slc25a16, Slc25a17, Slc25a22, Slc25a25, Slc25a3, Slc25a30, Slc25a32, Slc25a37, Slc25a39, Slc25a4, Slc25a42,
Slc25a44, Slc25a46, Slc25a51, Slc26a2, Slc26a6, Slc28a2b, Slc29a1, Slc29a3, Slc2a1, Slc2a3, Slc2a6, Slc30a1, Slc30a4, Slc30a5, Slc30a7, Slc30a9, Slc31a1, Slc33a1, Slc35a1, Slc35a2, Slc35b1, Slc35b2, Slc35b3, Slc35b4, Slc35c1,
Slc35e1, Slc35e2, Slc35f5, Slc35f6, Slc35g1, Slc35h1, Slc36a1, Slc36a4, Slc37a1, Slc37a2, Slc37a3, Slc37a4, Slc38a1, Slc38a10, Slc38a12, Slc38a2, Slc38a7, Slc38a9, Slc39a1, Slc39a10, Slc39a14, Slc39a4, Slc39a6, Slc39a7, Slc39a8,
Slc39a9, Slc3a2, Slc41a1, Slc41a2, Slc43a2, Slc44a2, Slc45a4, Slc4a1ap, Slc4a2, Slc4a4, Slc4a7, Slc5a3, Slc61a1, Slc6a1, Slc6a17, Slc6a20a, Slc6a6, Slc6a8, Slc71a2, Slc72a1, Slc75a1, Slc7a1, Slc7a5, Slc7a6, Slc8a1,
Slc8a2, Slc9a1, Slc9a6, Slc9a8, Slc9d1, Slco3a1, Slco4a1, Slf2, Slfn1, Slfn2, Slitrk2, Slitrk4, Slk, Slmap, Sltm, Slu7, Slx4, Smad2, Smad3, Smad4, Smad5, Smad7, Smap1, Smap2, Smarca2,
Smarca4, Smarca5, Smarcad1, Smarcal1, Smarcc1, Smarcc2, Smarcd1, Smarcd2, Smc2, Smc3, Smc5, Smc6, Smchd1, Smcr8, Smg1, Smg5, Smg6, Smg8, Smim12, Smim13, Smim19, Smim26, Smim30, Smim7, Smn1,
Smndc1, Smox, Smpd1, Smpd4, Smpdl3a, Smpdl3b, Sms, Smu1, Smurf1, Smurf2, Smyd2, Smyd3, Smyd5, Snap29, Snap47, Snap91, Snapc1, Snapc2, Snapin, Snd1, Snhg11, Snn, Snph, Snrk, Snrnp200,
Snrnp40, Snrpa1, Snrpb, Snrpb2, Snrpd2, Sntb2, Snupn, Snw1, Snx1, Snx12, Snx13, Snx16, Snx17, Snx18, Snx2, Snx24, Snx25, Snx27, Snx3, Snx33, Snx5, Snx6, Snx8, Snx9, Soat1,
Socs1, Socs3, Socs5, Socs6, Socs7, Sod1, Sod2, Son, Sorl1, Sos1, Sos2, Sowahc, Sox5, Sox6, Sox9, Sp100, Sp2, Sp3, Sp4, Spacdr, Spag5, Spag7, Spag9, Sparc, Spart,
Spast, Spata13, Spata2, Spcs2, Spcs3, Specc1l, Speg, Spen, Spg11, Spg7, Sphk2, Sphkap, Spi1, Spice1, Spidr, Spin4, Spire1, Spn, Spock1, Spock2, Spop, Spopl, Sppl2a, Sppl3, Spred2,
Sprtn, Spry1, Spry2, Spry4, Spryd3, Spsb1, Sptan1, Sptbn1, Sptbn2, Sptlc1, Sptlc2, Sptssa, Spty2d1, Sqle, Sqstm1, Sra1, Srcap, Srcin1, Srd5a1, Srebf1, Srebf2, Srek1, Srfbp1, Srgap2, Srgap3,
Srgn, Sri, Srp14, Srp19, Srp68, Srp9, Srpk1, Srpra, Srprb, Srrm1, Srrm2, Srsf1, Srsf10, Srsf11, Srsf2, Srsf6, Srsf9, Ss18l1, Ssb, Ssc4d, Ssh1, Ssh2, Ssh3, Ssr1, Ssr2,
Ssr3, Ssr4, Ssrp1, Ssu72, St13, St3gal1, St3gal6, St6gal1, St6gal2, St7l, St8sia1, St8sia3, St8sia4, St8sia6, Stab1, Stag1, Stag2, Stam, Stam2, Stambp, Stambpl1, Stard3, Stard3nl, Stard4, Stard7,
Stard9, Stat1, Stat2, Stat3, Stat4, Stat5a, Stat5b, Stau1, Stau2, Stc1, Stc2, Steap3, Stil, Stim1, Stim2, Sting1, Stip1, Stk17b, Stk24, Stk25, Stk26, Stk35, Stk38, Stk39, Stk4,
Stk40, Stmn2, Stoml1, Stox2, Stra6, Strada, Stradb, Strap, Strbp, Strip1, Strn, Strn3, Stt3a, Stt3b, Stub1, Stx11, Stx16, Stx17, Stx1b, Stx5a, Stx6, Stx8, Stxbp1, Stxbp2, Stxbp3,
Stxbp5, Sucla2, Suclg1, Suco, Sufu, Sugt1, Sumf2, Sumo3, Sun1, Supt16, Supt5, Supt6, Supt7l, Supv3l1, Surf4, Surf6, Susd6, Suv39h1, Suz12, Svil, Svip, Swap70, Swi5, Swt1, Syde2,
Syf2, Syk, Sympk, Syne1, Syne3, Syngr2, Syngr3, Synrg, Sypl1, Sys1, Syt1, Syt12, Syt3, Syt5, Sytl2, Syvn1, Szt2, Tab2, Tab3, Tacc1, Tada1, Tada2a, Taf1, Taf12, Taf13,
Taf15, Taf1b, Taf2, Taf3, Taf4, Taf5, Taf9b, Taldo1, Tamalin, Tango6, Tank, Taok1, Taok2, Taok3, Tap1, Tap2, Tapbpl, Tarbp1, Tardbp, Tars1, Tars2, Tasor, Tasor2, Tasp1, Tatdn2,
Tax1bp1, Tbc1d1, Tbc1d10b, Tbc1d10c, Tbc1d13, Tbc1d14, Tbc1d15, Tbc1d20, Tbc1d22a, Tbc1d22b, Tbc1d25, Tbc1d2b, Tbc1d30, Tbc1d31, Tbc1d4, Tbc1d5, Tbc1d8b, Tbc1d9, Tbcd, Tbce, Tbk1, Tbkbp1, Tbl1xr1, Tbl2, Tbp,
Tbpl1, Tbrg1, Tbrg4, Tbx21, Tcaim, Tceanc2, Tcerg1, Tcf12, Tcf20, Tcf25, Tcf4, Tcf7, Tcp11l2, Tdp2, Tecr, Tedc1, Tent4a, Tent5a, Tent5c, Tep1, Terf2, Tert, Tes, Tesk1, Tet1,
Tet2, Tet3, Tex10, Tex15, Tex2, Tex261, Tex264, Tex30, Tfap4, Tfdp1, Tfdp2, Tfg, Tfip11, Tfrc, Tg, Tgds, Tgfbi, Tgfbr1, Tgfbr2, Tgfbr3, Tgif2, Tgm2, Tgoln1, Tgs1, Thada,
Thap1, Thap11, Thap12, Thbd, Themis, Thoc1, Thoc2, Thoc5, Thoc6, Thop1, Thra, Thumpd1, Thumpd3, Thy1, Tial1, Tiam1, Tifab, Tigar, Tigd2, Timm10, Timm10b, Timm13, Timm21, Timm22, Timm9,
Timp3, Tinf2, Tiparp, Tiprl, Tk2, Tkt, Tlcd3a, Tle4, Tle5, Tlk1, Tlk2, Tln1, Tln2, Tlr1, Tlr4, Tlr6, Tlr8, Tlr9, Tm2d1, Tm2d2, Tm2d3, Tm6sf1, Tm9sf1, Tm9sf2, Tm9sf3,
Tm9sf4, Tmbim1, Tmbim6, Tmc6, Tmc8, Tmcc1, Tmco1, Tmco6, Tmed3, Tmed4, Tmed7, Tmed8, Tmed9, Tmem106a, Tmem106b, Tmem109, Tmem11, Tmem115, Tmem123, Tmem126a, Tmem127, Tmem128, Tmem131, Tmem131l, Tmem135,
Tmem147, Tmem14c, Tmem154, Tmem161b, Tmem164, Tmem165, Tmem167, Tmem167b, Tmem168, Tmem170b, Tmem178b, Tmem179b, Tmem18, Tmem183a, Tmem184b, Tmem184c, Tmem185a, Tmem198b, Tmem201, Tmem214, Tmem218, Tmem221, Tmem222, Tmem223, Tmem229b,
Tmem230, Tmem242, Tmem243, Tmem245, Tmem248, Tmem258, Tmem260, Tmem33, Tmem39a, Tmem39b, Tmem41a, Tmem45a, Tmem50a, Tmem59, Tmem60, Tmem63b, Tmem64, Tmem65, Tmem67, Tmem68, Tmem70, Tmem71, Tmem74b, Tmem86a, Tmem87a,
Tmem87b, Tmem94, Tmf1, Tmpo, Tmppe, Tmtc1, Tmtc3, Tmtc4, Tmub1, Tmub2, Tmx1, Tmx3, Tmx4, Tnc, Tnfaip2, Tnfaip3, Tnfrsf10b, Tnfrsf13c, Tnfrsf18, Tnfrsf1a, Tnfrsf1b, Tnfrsf21, Tnfrsf23, Tnfrsf26, Tnfrsf4,
Tnfrsf8, Tnfrsf9, Tnfsf10, Tnfsf11, Tnfsf8, Tnfsf9, Tnik, Tnip1, Tnip2, Tnks, Tnks2, Tnpo1, Tnpo2, Tnpo3, Tnrc6b, Tnrc6c, Tns3, Tob1, Tob2, Togaram1, Tollip, Tom1l2, Tomm34, Tomm6, Tomm70a,
Tonsl, Top1, Top2a, Top2b, Topbp1, Topors, Tor1aip1, Tor1aip2, Tor3a, Tor4a, Tox, Tpcn1, Tpcn2, Tpd52, Tpd52l2, Tpm1, Tpm3, Tpm4, Tpp2, Tpr, Tpra1, Tprg1l, Tpst2, Tpt1, Tpx2,
Tra2a, Tra2b, Traf1, Traf3, Traf3ip2, Traf3ip3, Traf6, Traf7, Trafd1, Trak1, Trak2, Tram1, Tram1l1, Trap1, Trappc10, Trappc11, Trappc13, Trappc14, Trappc2b, Trappc4, Trappc6a, Trappc8, Trappc9, Trat1, Trdmt1,
Trem2, Treml2, Trex1, Trhde, Triap1, Trib1, Trib2, Trib3, Trim16, Trim21, Trim23, Trim24, Trim25, Trim28, Trim3, Trim30a, Trim32, Trim33, Trim34a, Trim35, Trim36, Trim37, Trim39, Trim44, Trim56,
Trim59, Trim6, Trim68, Trip10, Trip11, Trip12, Trip13, Trip4, Trmo, Trmt10a, Trmt1l, Trmt2a, Trmt6, Trmt61a, Trnt1, Trp53, Trp53bp1, Trp53bp2, Trp53inp1, Trp53inp2, Trpc4ap, Trpm7, Trps1, Trpv2, Trrap,
Tsc1, Tsc22d1, Tsc22d2, Tsc22d3, Tshz1, Tsnax, Tspan11, Tspan13, Tspan14, Tspan2, Tspan3, Tspan4, Tspan5, Tspan7, Tspo, Tspyl3, Tsr1, Ttbk2, Ttc14, Ttc17, Ttc19, Ttc21b, Ttc27, Ttc3, Ttc33,
Ttc38, Ttc39b, Ttc4, Ttc7, Ttc7b, Ttc8, Ttc9c, Ttf2, Ttll12, Ttpal, Ttyh1, Ttyh3, Tuba1a, Tuba1b, Tuba1c, Tuba4a, Tubb4a, Tubb5, Tubb6, Tube1, Tubgcp2, Tubgcp3, Tubgcp5, Tubgcp6, Tulp4,
Tut1, Tut4, Tut7, Tvp23b, Twf1, Twsg1, Txk, Txlna, Txlng, Txn1, Txndc11, Txndc12, Txndc15, Txndc5, Txnip, Txnrd1, Txnrd2, Tyk2, Tyro3, U2surp, Uap1l1, Uba1, Uba2, Uba3, Uba5,
Uba6, Uba7, Ubac1, Ubac2, Ubald1, Ubap1, Ubap2, Ubap2l, Ubash3b, Ube2a, Ube2b, Ube2c, Ube2d1, Ube2d3, Ube2e3, Ube2f, Ube2g1, Ube2g2, Ube2h, Ube2j1, Ube2m, Ube2o, Ube2q1, Ube2q2, Ube2r2,
Ube2s, Ube2t, Ube2w, Ube2z, Ube3a, Ube3b, Ube3c, Ube4a, Ube4b, Ubfd1, Ubiad1, Ubl3, Ubl5, Ubn1, Ubn2, Ubox5, Ubp1, Ubqln1, Ubqln4, Ubr1, Ubr2, Ubr3, Ubr4, Ubr7, Ubtd1,
Ubtf, Ubxn4, Ubxn7, Uck2, Uckl1, Ucp2, Ufc1, Ufd1, Ufl1, Ufm1, Ugcg, Ugdh, Uggt1, Ugp2, Ugt1a1, Ugt1a7c, Uhmk1, Uhrf1, Uhrf2, Ulbp1, Ulk1, Umps, Unc119b, Unc13a, Unc50,
Unc5c, Ung, Unk, Upf1, Upf2, Uqcc1, Uqcr10, Uqcrc1, Uqcrc2, Uqcrfs1, Urb2, Urgcp, Urod, Usb1, Usf1, Uso1, Usp10, Usp12, Usp14, Usp15, Usp16, Usp18, Usp19, Usp22, Usp24,
Usp25, Usp28, Usp3, Usp31, Usp33, Usp34, Usp37, Usp38, Usp39, Usp4, Usp40, Usp44, Usp45, Usp47, Usp48, Usp49, Usp5, Usp53, Usp6nl, Usp7, Usp8, Usp9x, Uspl1, Utp14b, Utp15,
Utp18, Utp20, Utp25, Utp3, Utp4, Utrn, Uty, Uvssa, Uxs1, Vac14, Vamp2, Vamp4, Vangl1, Vapa, Vars1, Vasp, Vav2, Vbp1, Vcl, Vcpip1, Vdac1, Vdac2, Vegfa, Vezf1, Vezt,
Vgll4, Vim, Virma, Vkorc1l1, Vldlr, Vma21, Vma22, Vmp1, Vopp1, Vps13a, Vps13b, Vps13c, Vps13d, Vps16, Vps18, Vps25, Vps26b, Vps26c, Vps33a, Vps33b, Vps35, Vps37a, Vps37b, Vps37c, Vps39,
Vps51, Vps52, Vps54, Vps8, Vrk1, Vsir, Vta1, Vti1a, Vti1b, Vwa5a, Vwa5b2, Wac, Wapl, Wars1, Wars2, Wasf2, Washc4, Washc5, Wasl, Wbp11, Wbp1l, Wbp2, Wbp4, Wdcp, Wdfy1,
Wdfy2, Wdfy3, Wdfy4, Wdhd1, Wdr1, Wdr11, Wdr18, Wdr20, Wdr24, Wdr26, Wdr3, Wdr33, Wdr35, Wdr37, Wdr4, Wdr44, Wdr45, Wdr46, Wdr47, Wdr48, Wdr55, Wdr59, Wdr6, Wdr70, Wdr73,
Wdr75, Wdr76, Wdr82, Wdr83, Wdr83os, Wdr89, Wdsub1, Wdtc1, Wee1, Wfikkn2, Wfs1, Whamm, Wipf1, Wipf2, Wipi2, Wiz, Wls, Wnk1, Wnt10b, Wrn, Wsb1, Wscd2, Wtap, Wwp1, Wwp2,
Xab2, Xbp1, Xdh, Xiap, Xkr8, Xpc, Xpnpep1, Xpo1, Xpo4, Xpo5, Xpo6, Xpo7, Xpot, Xpr1, Xrcc2, Xrcc5, Xrn2, Xxylt1, Xylt2, Yaf2, Ybx1, Ybx3, Yeats4, Yes1, Yif1a,
Yipf2, Yipf3, Yipf4, Yipf6, Yju2, Yju2b, Ylpm1, Yme1l1, Yod1, Ypel2, Ypel3, Ypel5, Yrdc, Ythdc2, Ythdf1, Ythdf3, Ywhae, Ywhag, Ywhah, Ywhaq, Yy1, Zap70, Zbed6, Zbp1, Zbtb1,
Zbtb10, Zbtb11, Zbtb14, Zbtb18, Zbtb20, Zbtb21, Zbtb25, Zbtb26, Zbtb33, Zbtb34, Zbtb37, Zbtb38, Zbtb39, Zbtb4, Zbtb41, Zbtb42, Zbtb43, Zbtb44, Zbtb45, Zbtb46, Zbtb5, Zbtb6, Zbtb7a, Zbtb7b, Zbtb8a,
Zbtb9, Zc3h12d, Zc3h13, Zc3h6, Zc3h7a, Zc3h7b, Zc3hav1, Zc3hav1l, Zc3hc1, Zcchc10, Zcchc14, Zcchc17, Zcchc2, Zcchc3, Zcchc7, Zcchc9, Zdhhc12, Zdhhc15, Zdhhc16, Zdhhc17, Zdhhc18, Zdhhc2, Zdhhc20, Zdhhc21, Zdhhc23,
Zdhhc3, Zdhhc5, Zdhhc6, Zdhhc7, Zeb1, Zeb2, Zer1, Zfand3, Zfand5, Zfand6, Zfhx2, Zfp1, Zfp101, Zfp106, Zfp11, Zfp120, Zfp142, Zfp148, Zfp189, Zfp207, Zfp212, Zfp217, Zfp219, Zfp236, Zfp24,
Zfp248, Zfp26, Zfp260, Zfp275, Zfp280b, Zfp280c, Zfp281, Zfp292, Zfp318, Zfp319, Zfp322a, Zfp326, Zfp346, Zfp36, Zfp362, Zfp367, Zfp36l1, Zfp36l2, Zfp395, Zfp397, Zfp398, Zfp40, Zfp407, Zfp445, Zfp451,
Zfp46, Zfp467, Zfp472, Zfp473, Zfp507, Zfp512, Zfp512b, Zfp513, Zfp516, Zfp518a, Zfp518b, Zfp53, Zfp560, Zfp568, Zfp574, Zfp592, Zfp597, Zfp598, Zfp60, Zfp606, Zfp607a, Zfp608, Zfp609, Zfp618, Zfp622,
Zfp623, Zfp629, Zfp638, Zfp644, Zfp646, Zfp652, Zfp653, Zfp654, Zfp655, Zfp668, Zfp687, Zfp692, Zfp703, Zfp706, Zfp710, Zfp715, Zfp760, Zfp763, Zfp770, Zfp772, Zfp773, Zfp775, Zfp777, Zfp799, Zfp800,
Zfp809, Zfp827, Zfp831, Zfp839, Zfp84, Zfp866, Zfp871, Zfp874a, Zfp91, Zfp950, Zfp959, Zfpl1, Zfr, Zfta, Zfx, Zfyve1, Zfyve16, Zfyve26, Zgpat, Zhx1, Zhx3, Zic5, Zkscan1, Zkscan3, Zmat3,
Zmiz1, Zmym1, Zmym2, Zmym3, Zmynd11, Zmynd8, Znfx1, Znhit3, Znrf1, Znrf2, Znrf3, Zranb1, Zranb2, Zranb3, Zrsr1, Zrsr2, Zscan21, Zscan26, Zswim1, Zswim3, Zswim6, Zswim8, Zwilch, Zwint, Zxdb,
Zyg11b, Zyx, Zzef1, Zzz3

Targets supported by HITS-CLIP, qCLASH (66):
Agap3, Agfg1, Ago2, Atp6v0e, Atxn3, Baz1a, Bccip, Birc6, Cd164, Cd19, Cdc25a, Chic1, Cnppd1, Cpeb2, Dscc1, Eef1b2, Fancd2, Gatd3a, Git2, Gmfb, Grap, Hectd4, Hif1an, Knop1, Kpna3,
Lmbr1l, Mcl1, Mkrn1, Mtmr14, Mtr, Nfe2l1, Nsd1, Nup188, Phaf1, Pisd, Pou2af1, Ppp1r12c, Rbm27, Reck, Relch, Reps1, Rnf168, Rpl14, Rpl4, Rras2, Rrp12, Sbf2, Slc25a36, Slc44a1, Smg7,
Snx30, Sp1, Spred1, Synj1, Tcp1, Tmem101, Tmem38b, Tnrc6a, Ubr5, Urb1, Uri1, Usp42, Wdr43, Xrn1, Zfc3h1, Zmym4

Targets supported by HITS-CLIP, qPCR (1):
- Ifng (interferon gamma)

Targets supported by qCLASH (10):
Dazap2 Dvl2 Fgg Kremen1 Mtfr2 Rpa2 Sez6l Spryd4 Tspan31 Ttn
